# NIMESULIDE

Organism: Homo sapiens
Source: DGIdb

Targets (13):
- APEX1 (apurinic/apyrimidinic endodeoxyribonuclease 1): DTC
- CYP1A2 (cytochrome P450 family 1 subfamily A member 2): DTC
- CYP2C19 (cytochrome P450 family 2 subfamily C member 19): DTC
- CYP2C9 (cytochrome P450 family 2 subfamily C member 9): DTC
- CYP2D6 (cytochrome P450 family 2 subfamily D member 6 (gene/pseudogene)): DTC
- EHMT2 (euchromatic histone lysine methyltransferase 2): DTC
- G6PD (glucose-6-phosphate dehydrogenase): NCI
- HSPA4 (heat shock protein family A (Hsp70) member 4): NCI
- MPO (myeloperoxidase): NCI
- NOS1 (nitric oxide synthase 1): NCI
- PTGS1 (prostaglandin-endoperoxide synthase 1): inhibitor; GuideToPharmacology
- PTGS2 (prostaglandin-endoperoxide synthase 2): inhibitor; GuideToPharmacology, PharmGKB
- TDP1 (tyrosyl-DNA phosphodiesterase 1): DTC
